Organism: Schizosaccharomyces pombe
Source: PomBase single-locus phenotype annotations

Genes whose perturbation gives this phenotype (3):
- atf1 (Atf-CREB family transcription factor Atf1): atf1delta (deletion, cell growth assay) PMID:8557039
- cwh43 (glycosylceramide biosynthesis protein): cwh43-G753R (amino_acid_mutation, Not assayed or wild type, cell growth assay) PMID:30072439
- rpn12 (proteasome regulatory particle lid subunit RPN12): mts3-1 (unknown, Not assayed or wild type, cell growth assay) PMID:20133687

Phenotype: single cell division prior to G0 entry
A cellular process phenotype in which a cell undergoes one round of cell division, instead of the normal two rounds, prior to entering quiescence (G0).
Identifier: FYPO:0003877
Synonyms: G0 to G1 transition after single cell division; one cell division prior to G0 entry; single cell division prior to cell quiescence entry; single cell division prior to quiescence entry
Parent terms: is a abnormal G1 to G0 transition
